Organism: Xenopus laevis
Source: Xenbase phenotype annotations

Genes whose perturbation gives this phenotype (2):
- htt.S (huntingtin S homeolog): morpholino injection PMID:26192473
- htt.L (huntingtin L homeolog): morpholino injection PMID:26192473

Phenotype: abnormally defasciculated motor neuron
Abnormal(ly) defasciculated of motor neuron (Temporary definition).
Identifier: XPO:0115704
